Organism: Homo sapiens
Source: miEAA, NPInter mature

microRNAs (12):
- hsa-miR-532-3p
- hsa-miR-205-3p
- hsa-miR-365a-3p
- hsa-miR-1827
- hsa-miR-3074-3p
- hsa-miR-3145-3p
- hsa-miR-4276
- hsa-miR-576-3p
- hsa-miR-219a-2-3p
- hsa-miR-1304-5p
- hsa-miR-466
- hsa-miR-494-3p

microRNA set: RAD1
